Serrated polyposis syndrome ORPHA:157798
Homo sapiens, Enrichr library Orphanet Augmented 2021

Set type: genes associated with a disease
Resource: http://www.orphadata.org/

Genes (101):
- ACSM3 (acyl-CoA synthetase medium chain family member 3)
- ADGRG5 (adhesion G protein-coupled receptor G5)
- ANO9 (anoctamin 9)
- AP1G2 (adaptor related protein complex 1 subunit gamma 2)
- ARHGAP27 (Rho GTPase activating protein 27)
- ASCL2 (achaete-scute family bHLH transcription factor 2)
- ATP2A3 (ATPase sarcoplasmic/endoplasmic reticulum Ca2+ transporting 3)
- BICDL1 (BICD family like cargo adaptor 1)
- BIK (BCL2 interacting killer)
- BLNK (B cell linker)
- BSPRY (B-box and SPRY domain containing)
- CCDC88C (coiled-coil and HOOK domain protein 88C)
- CCR6 (C-C motif chemokine receptor 6)
- CDC42BPG (CDC42 binding protein kinase gamma)
- CDH1 (cadherin 1)
- CEACAM1 (CEA cell adhesion molecule 1)
- CORO2A (coronin 2A)
- CRB3 (crumbs cell polarity complex component 3)
- CRYBG2 (crystallin beta-gamma domain containing 2)
- CYP4F3 (cytochrome P450 family 4 subfamily F member 3)
- DAPP1 (dual adaptor of phosphotyrosine and 3-phosphoinositides 1)
- DEF6 (DEF6 guanine nucleotide exchange factor)
- DEGS2 (delta 4-desaturase, sphingolipid 2)
- DENND1C (DENN domain containing 1C)
- DENND2D (DENN domain containing 2D)
- EDAR (ectodysplasin A receptor)
- ELF3 (E74 like ETS transcription factor 3)
- EPHA1 (EPH receptor A1)
- ERP27 (endoplasmic reticulum protein 27)
- F11R (F11 receptor)
- FAAH2 (fatty acid amide hydrolase 2)
- FGD3 (FYVE, RhoGEF and PH domain containing 3)
- GALNT3 (polypeptide N-acetylgalactosaminyltransferase 3)
- GOLGA2P5 (GOLGA2 pseudogene 5)
- GPA33 (glycoprotein A33)
- GPR160 (G protein-coupled receptor 160)
- GPX2 (glutathione peroxidase 2)
- HGD (homogentisate 1,2-dioxygenase)
- HOOK1 (hook microtubule tethering protein 1)
- HPGD (15-hydroxyprostaglandin dehydrogenase)
- HSH2D (hematopoietic SH2 domain containing)
- IFNLR1 (interferon lambda receptor 1)
- IL2RG (interleukin 2 receptor subunit gamma)
- ILDR1 (immunoglobulin like domain containing receptor 1)
- KDF1 (keratinocyte differentiation factor 1)
- LARGE2 (LARGE xylosyl- and glucuronyltransferase 2)
- LCK (LCK proto-oncogene, Src family tyrosine kinase)
- LCN2 (lipocalin 2)
- LLGL2 (LLGL scribble cell polarity complex component 2)
- LPAR5 (lysophosphatidic acid receptor 5)
- LRG1 (leucine rich alpha-2-glycoprotein 1)
- LSR (lipolysis stimulated lipoprotein receptor)
- MAPK13 (mitogen-activated protein kinase 13)
- MGAT4A (alpha-1,3-mannosyl-glycoprotein 4-beta-N-acetylglucosaminyltransferase A)
- MPP7 (MAGUK p55 scaffold protein 7)
- MPZL2 (myelin protein zero like 2)
- MPZL3 (myelin protein zero like 3)
- NHERF1 (NHERF family PDZ scaffold protein 1)
- PCP2 (Purkinje cell protein 2)
- PRR15L (proline rich 15 like)
- PRRG4 (proline rich and Gla domain 4)
- PSD4 (pleckstrin and Sec7 domain containing 4)
- PTPN6 (protein tyrosine phosphatase non-receptor type 6)
- RAB11FIP1 (RAB11 family interacting protein 1)
- RAB11FIP4 (RAB11 family interacting protein 4)
- RAB19 (RAB19, member RAS oncogene family)
- RAB25 (RAB25, member RAS oncogene family)
- RAB37 (RAB37, member RAS oncogene family)
- RASSF5 (Ras association domain family member 5)
- RASSF6 (Ras association domain family member 6)
- RBM47 (RNA binding motif protein 47)
- RNF43 (ring finger protein 43)
- RORC (RAR related orphan receptor C)
- RPS6KA1 (ribosomal protein S6 kinase A1)
- SDR42E1 (short chain dehydrogenase/reductase family 42E, member 1)
- SH2D3A (SH2 domain containing 3A)
- SIDT1 (SID1 transmembrane family member 1)
- SKAP1 (src kinase associated phosphoprotein 1)
- SLC37A1 (solute carrier family 37 member 1)
- SORL1 (sortilin related receptor 1)
- SPINT1 (serine peptidase inhibitor, Kunitz type 1)
- SPINT2 (serine peptidase inhibitor, Kunitz type 2)
- ST14 (ST14 transmembrane serine protease matriptase)
- STXBP2 (syntaxin binding protein 2)
- SULT1A1 (sulfotransferase family 1A member 1)
- SUSD3 (sushi domain containing 3)
- SYK (spleen associated tyrosine kinase)
- SYTL1 (synaptotagmin like 1)
- TC2N (tandem C2 domains, nuclear)
- TJP3 (tight junction protein 3)
- TMC4 (transmembrane channel like 4)
- TMC6 (transmembrane channel like 6)
- TMC8 (transmembrane channel like 8)
- TMEM45B (transmembrane protein 45B)
- TMPRSS13 (transmembrane serine protease 13)
- TRIM10 (tripartite motif containing 10)
- TSTD1 (thiosulfate sulfurtransferase like domain containing 1)
- TTC22 (tetratricopeptide repeat domain 22)
- UNC5CL (unc-5 family C-terminal like)
- VAMP8 (vesicle associated membrane protein 8)
- VIL1 (villin 1)
